Organism: Mus musculus
Source: MSigDB 2026.2.Mm, GO biological process

Members (7):
- Grn (granulin)
- Pofut2 (protein O-fucosyltransferase 2)
- Hspa8 (heat shock protein family A (Hsp70) member 8)
- Pdia4 (protein disulfide isomerase associated 4)
- Pdia3 (protein disulfide isomerase associated 3)
- Dnajb1 (DnaJ heat shock protein family (Hsp40) member B1)
- Naa10 (N(alpha)-acetyltransferase 10, NatA catalytic subunit)

Set: GOBP_POSITIVE_REGULATION_OF_PROTEIN_FOLDING
positive regulation of protein folding
Exact source: GO:1903334
